hyaluronan metabolic process
Homo sapiens, Gene Ontology annotations

The chemical reactions and pathways involving hyaluronan, the naturally occurring anionic form of hyaluronic acid. Hyaluronan is a type of non-sulfated glycosaminoglycan composed of the repeating disaccharide unit beta(1,4)-D-glucuronic acid-beta(1,3)-N-acetyl-D-glucosamine.

Identifier: GO:0030212
Synonyms: hyaluronan metabolism
Parent terms: is a glycosaminoglycan metabolic process
Child terms with annotated genes: hyaluronan biosynthetic process (5); hyaluronan catabolic process (17)
Aspect: biological process
Evidence codes: IDA direct assay; IEA electronic annotation

Genes annotated directly (2):
- HYAL1 (hyaluronidase 1): involved in, IDA PMID:19478093
- TNFAIP6 (TNF alpha induced protein 6): involved in, IDA PMID:20463016; IDA PMID:26468290

Genes annotated directly: involved in, IEA (7):
ITIH2 ITIH4 CEMIP ITIH1 ITIH3 ITIH6 ITIH5

Further genes annotated to more specific terms (20):
- CEMIP2 (cell migration inducing hyaluronidase 2)
- STAB2 (stabilin 2)
- SPAM1 (sperm adhesion molecule 1)
- GUSB (glucuronidase beta)
- CD44 (CD44 molecule (IN blood group))
- HYAL2 (hyaluronidase 2)
- SLC9A1 (solute carrier family 9 member A1)
- ABCC5 (ATP binding cassette subfamily C member 5)
- LYVE1 (lymphatic vessel endothelial hyaluronan receptor 1)
- HYAL3 (hyaluronidase 3)
- HMMR (hyaluronan mediated motility receptor)
- HAS3 (hyaluronan synthase 3)
- IL1B (interleukin 1 beta)
- TGFB1 (transforming growth factor beta 1)
- FGF2 (fibroblast growth factor 2)
- HAS1 (hyaluronan synthase 1)
- HYAL4 (hyaluronidase 4)
- HAS2 (hyaluronan synthase 2)
- HEXA (hexosaminidase subunit alpha)
- HEXB (hexosaminidase subunit beta)
